Organism: Caenorhabditis elegans
Source: Alliance of Genome Resources disease annotations
Evidence codes: IEA electronic annotation

Associated genes (8):
- ctsa-3.2 (Serine carboxypeptidase ctsa-3.2): implicated via orthology, IEA based on CTSA (Hsa)
- ctsa-2 (Carboxypeptidase): implicated via orthology, IEA based on CTSA (Hsa)
- ctsa-4.2 (Carboxypeptidase): implicated via orthology, IEA based on CTSA (Hsa)
- ctsa-1.1 (Serine carboxypeptidase ctsa-1.1): implicated via orthology, IEA based on CTSA (Hsa)
- Y16B4A.2 (Carboxypeptidase): implicated via orthology, IEA based on CTSA (Hsa)
- ctsa-3.1 (Serine carboxypeptidase ctsa-3.1): implicated via orthology, IEA based on CTSA (Hsa)
- ctsa-4.1 (Serine carboxypeptidase ctsa-4.1): implicated via orthology, IEA based on CTSA (Hsa)
- ctsa-1.2 (Serine carboxypeptidase ctsa-1.2): implicated via orthology, IEA based on CTSA (Hsa)

Disease: galactosialidosis
A lysosomal storage disease that is characterized by combined deficiency of beta-galactosidase and neuraminidase that has material basis in homozygous or compound heterozygous mutation in the CTSA gene on chromosome 20q13.
Identifier: DOID:0080540
Synonyms: cathepsin A deficiency; COMBINED DEFICIENCY OF SIALIDASE AND BETA GALACTOSIDASE; deficiency of cathepsin A; Goldberg syndrome; GSL; Lysosomal Protective Protein Deficiency
Parent terms: is a lysosomal storage disease
